microRNA set: GO0031625 ubiquitin protein ligase binding
Species: Rattus norvegicus
Database: miEAA, miRWalk GO mature

microRNAs (10):
- rno-miR-1-3p
- rno-miR-15b-5p
- rno-miR-16-5p
- rno-miR-199a-5p
- rno-miR-23b-3p
- rno-miR-30a-5p
- rno-miR-30b-5p
- rno-miR-30c-5p
- rno-miR-30d-5p
- rno-miR-30e-5p
